Structure: pharyngeal region mesenchyme
Species: Mus musculus
Database: Alliance of Genome Resources curated wild-type expression
Identifier: EMAPA:16550
Parent terms: is a foregut mesenchyme; part of pharyngeal region
Aspect: anatomical structure

Genes expressed here (1):
- Tle4 (transducin-like enhancer of split 4): (TS14, RNA in situ) PMID:8892234
